Organism: Gallus gallus
Source: Gene Ontology annotations
Aspect: biological process
Evidence codes: IBA biological aspect of ancestor; IEA electronic annotation; ISS sequence or structural similarity

Genes annotated directly (2):
- NME5 (NME/NM23 family member 5): involved in, IBA
- HSPB1 (heat shock protein family B (small) member 1): involved in, IEA; ISS PMID:15135047

Genes annotated directly: involved in, IEA (4):
SOD2, NFE2L2, BAG5, SIRT1

Further genes annotated to more specific terms (10):
PINK1, IL10, NONO, RACK1, CTNNB1, FZD1, PARK2, PARK7, HIF1A, ATF4

GO term: negative regulation of oxidative stress-induced intrinsic apoptotic signaling pathway
Any process that stops, prevents or reduces the frequency, rate or extent of an oxidative stress-induced intrinsic apoptotic signaling pathway.
Identifier: GO:1902176
Synonyms: down regulation of intrinsic apoptotic signaling pathway in response to oxidative stress; down-regulation of intrinsic apoptotic signaling pathway in response to oxidative stress; downregulation of intrinsic apoptotic signaling pathway in response to oxidative stress; negative regulation of intrinsic apoptotic signaling pathway in response to oxidative stress
Parent terms: is a regulation of oxidative stress-induced intrinsic apoptotic signaling pathway; is a negative regulation of intrinsic apoptotic signaling pathway
Regulates: negatively regulates intrinsic apoptotic signaling pathway in response to oxidative stress
Child terms with annotated genes: negative regulation of oxidative stress-induced neuron intrinsic apoptotic signaling pathway (9); negative regulation of intrinsic apoptotic signaling pathway in response to hydrogen peroxide (3)
